# Gametophore

Organism: Homo sapiens
Source: Enrichr library Jensen TISSUES
Set type: genes or proteins expressed in a tissue or cell type
Resource: http://tissues.jensenlab.org/

Genes (10):
ACTR2, DICER1, FIS1, PEX11A, PSMD4, ABI3, NR1D1, BRK1, ARPC4, NFYA
